Organism: Homo sapiens
Source: Probes & Drugs

Targets (5):
- CA1 (carbonic anhydrase 1): biochemical pActivity 6.2
- CA12 (carbonic anhydrase 12): biochemical pActivity 6.32
- CA2 (carbonic anhydrase 2): biochemical pActivity 5.94
- CA9 (carbonic anhydrase 9): biochemical pActivity 5.59
- PLAU (plasminogen activator, urokinase): biochemical pActivity 4.7

Compound: PD007991
